GO term: hematopoietic stem cell differentiation
Species: Homo sapiens
Database: Gene Ontology annotations
Description: The process in which a relatively unspecialized cell acquires specialized features of a hematopoietic stem cell. A stem cell is a cell that retains the ability to divide and proliferate throughout life to provide progenitor cells that can differentiate into specialized cells.
Identifier: GO:0060218
Synonyms: haematopoietic stem cell differentiation; haemopoietic stem cell differentiation; hemopoietic stem cell differentiation
Parent terms: is a hematopoietic progenitor cell differentiation; is a stem cell differentiation
Aspect: biological process
Evidence codes: IC inferred by curator; IDA direct assay; IEA electronic annotation; IMP mutant phenotype; ISS sequence or structural similarity

Genes annotated directly (10):
- UFL1 (UFM1 specific ligase 1): involved in, ISS; IEA
- MEOX1 (mesenchyme homeobox 1): involved in, ISS
- TP53 (tumor protein p53): involved in, IMP PMID:30146126
- SP7 (Sp7 transcription factor): involved in, IDA PMID:18932205
- BATF (basic leucine zipper ATF-like transcription factor): involved in, ISS; IEA
- HOXB4 (homeobox B4): involved in, IDA PMID:18932205
- LMBR1L (limb development membrane protein 1 like): involved in, ISS; IEA
- SFRP1 (secreted frizzled related protein 1): involved in, IDA PMID:19778523
- ACE (angiotensin I converting enzyme): involved in, IC PMID:7876104
- MLLT3 (MLLT3 super elongation complex subunit): involved in, IDA PMID:31776511
